# CHD2 (part 2 of 4)

Organism: Homo sapiens
Source: Harmonizome dataset ENCODE Transcription Factor Targets
Set type: transcription factor
Association: target gene-transcription factor associations by binding of transcription factor near transcription start site of gene
Measurement: transcription factor DNA-binding by ChIP-seq

chromodomain helicase DNA binding protein 2. The CHD family of proteins is characterized by the presence of chromo (chromatin organization modifier) domains and SNF2-related helicase/ATPase domains. CHD genes alter gene expression possibly by modification of chromatin structure thus altering access of the transcriptional apparatus to its chromosomal DNA template. Alternatively spliced transcript variants encoding distinct isoforms have been found for this gene. [provided by RefSeq, Jul 2008] (NCBI Entrez Gene Database, 1106)

Genes, continued:
COQ7, COQ8A, COQ8B, COQ9, CORIN, CORO1A, CORO1B, CORO1C, CORO2A, CORO2B, CORO6, CORO7, CORO7-PAM16, COTL1, COX10, COX11, COX14, COX15, COX16, COX17, COX18, COX19, COX20, COX4I1, COX5A,
COX5B, COX6A1, COX6A2, COX6B1, COX6B2, COX6C, COX7A1, COX7A2, COX7A2L, COX7B, COX7C, COX8A, COXFA4, COXFA4L2, COXFA4L3, CPA1, CPA4, CPAP, CPD, CPE, CPEB1, CPEB2, CPEB3, CPEB4, CPED1,
CPLANE1, CPLX1, CPLX2, CPNE1, CPNE2, CPNE3, CPNE4, CPNE5, CPNE7, CPNE8, CPNE9, CPOX, CPPED1, CPQ, CPS1, CPSF1, CPSF2, CPSF3, CPSF4, CPSF4L, CPSF6, CPSF7, CPT1A, CPT1C, CPT2,
CPTP, CPVL, CPXM1, CPZ, CR1L, CR2, CRABP1, CRABP2, CRACDL, CRACR2A, CRACR2B, CRADD, CRAMP1, CRAT, CRB2, CRB3, CRBN, CRCP, CREB1, CREB3, CREB3L1, CREB3L2, CREB3L3, CREB3L4, CREBBP,
CREBL2, CREBRF, CREBZF, CREG1, CREG2, CRELD1, CRELD2, CREM, CRH, CRHBP, CRHR2, CRIM1, CRIP1, CRIP2, CRIP3, CRIPT, CRISPLD1, CRISPLD2, CRK, CRKL, CRLF2, CRLF3, CRLS1, CRMP1, CRNDE,
CRNKL1, CROCC, CROCCP2, CROCCP3, CROT, CRPPA, CRSP8P, CRTAP, CRTC1, CRTC2, CRTC3, CRX, CRY1, CRY2, CRYAA, CRYAB, CRYBB2P1, CRYBB3, CRYBG1, CRYBG2, CRYL1, CRYM, CRYZ, CRYZL1, CS,
CSAD, CSAG1, CSDE1, CSE1L, CSF1, CSF2RA, CSF2RB, CSF2RBP1, CSF3, CSGALNACT1, CSGALNACT2, CSK, CSKMT, CSMD1, CSMD2, CSMD3, CSNK1A1, CSNK1A1P1, CSNK1D, CSNK1E, CSNK1G1, CSNK1G2, CSNK1G3, CSNK2A1, CSNK2A2,
CSNK2B, CSPG4, CSPP1, CSRNP1, CSRNP2, CSRP1, CSRP2, CST3, CST5, CST9, CSTB, CSTF1, CSTF2, CSTF2T, CSTF3, CSTPP1, CT55, CT62, CT83, CTAGE1, CTAGE7P, CTBP1, CTBP1-DT, CTBP2, CTBS,
CTC1, CTCF, CTCFL, CTDNEP1, CTDP1, CTDSP1, CTDSP2, CTDSPL, CTDSPL2, CTF1, CTH, CTHRC1, CTIF, CTNNA1, CTNNA2, CTNNAL1, CTNNB1, CTNNBIP1, CTNNBL1, CTNND1, CTNND2, CTNS, CTPS1, CTPS2, CTR9,
CTRB2, CTRL, CTSA, CTSB, CTSC, CTSD, CTSF, CTSH, CTSL, CTSL3P, CTSO, CTSV, CTSZ, CTTN, CTTNBP2, CTTNBP2NL, CTU1, CTU2, CTXN1, CUEDC1, CUEDC2, CUL1, CUL2, CUL3, CUL4A,
CUL4B, CUL5, CUL7, CUL9, CUTA, CUTC, CUX1, CUX2, CUZD1, CWC15, CWC22, CWC25, CWC27, CWF19L1, CWH43, CX3CL1, CXADR, CXCL10, CXCL12, CXCL14, CXCL2, CXCL3, CXCL5, CXCL6, CXCR3,
CXCR4, CXCR5, CXorf38, CXorf58, CXorf65, CXXC1, CXXC4, CXXC5, CYB561, CYB561A3, CYB561D1, CYB561D2, CYB5A, CYB5B, CYB5D1, CYB5D2, CYB5R1, CYB5R2, CYB5R3, CYB5R4, CYB5R5, CYBA, CYBB, CYBC1, CYBRD1,
CYC1, CYCS, CYFIP1, CYFIP2, CYLD, CYP11A1, CYP1A1, CYP1B1, CYP20A1, CYP24A1, CYP26A1, CYP26B1, CYP26C1, CYP27A1, CYP27B1, CYP2D6, CYP2J2, CYP2R1, CYP2S1, CYP2U1, CYP2W1, CYP39A1, CYP3A5, CYP46A1, CYP4F11,
CYP4F12, CYP4F2, CYP4F3, CYP4V2, CYP4X1, CYP51A1, CYP7B1, CYREN, CYRIA, CYRIB, CYS1, CYSLTR1, CYSRT1, CYSTM1, CYTH1, CYTH2, CYTH3, CYTH4, CYTIP, CYTOR, CYYR1, CZIB, D2HGDH, DAAM1, DAB1,
DAB2, DACH1, DACH2, DACT1, DACT3, DAD1, DAG1, DAGLA, DAGLB, DALRD3, DANCR, DAP, DAP3, DAPK1, DAPK2, DAPK3, DAPP1, DARS1, DARS2, DAW1, DAXX, DAZAP1, DAZAP2, DBF4, DBF4B,
DBI, DBIL5P, DBN1, DBNDD1, DBNDD2, DBNL, DBP, DBR1, DBT, DCAF10, DCAF11, DCAF12, DCAF13, DCAF15, DCAF16, DCAF17, DCAF4, DCAF4L2, DCAF5, DCAF6, DCAF7, DCAF8, DCAKD, DCBLD1, DCBLD2,
DCC, DCDC1, DCDC2B, DCHS1, DCHS2, DCK, DCLK1, DCLK2, DCLRE1A, DCLRE1B, DCLRE1C, DCP1A, DCP1B, DCP2, DCPH1, DCPS, DCTD, DCTN1, DCTN2, DCTN3, DCTN4, DCTN5, DCTN6, DCTPP1, DCUN1D1,
DCUN1D2, DCUN1D3, DCUN1D4, DCUN1D5, DCXR, DDA1, DDAH1, DDAH2, DDB1, DDB2, DDC, DDHD1, DDHD2, DDI2, DDIAS, DDIT3, DDIT4, DDIT4L, DDN, DDO, DDOST, DDR1, DDR2, DDRGK1, DDX1,
DDX10, DDX11, DDX11L2, DDX12P, DDX17, DDX18, DDX19A, DDX19B, DDX20, DDX21, DDX23, DDX24, DDX25, DDX27, DDX28, DDX31, DDX39A, DDX39B, DDX3X, DDX3Y, DDX4, DDX41, DDX42, DDX46, DDX47,
DDX49, DDX5, DDX50, DDX51, DDX52, DDX53, DDX54, DDX55, DDX56, DDX59, DDX6, DDX60, DDX60L, DEAF1, DECR1, DECR2, DEDD, DEDD2, DEF6, DEF8, DEFB1, DEFB132, DEFB136, DEGS1, DEK,
DELE1, DEMA1, DENND10, DENND10P1, DENND11, DENND1A, DENND1B, DENND1C, DENND2C, DENND2D, DENND3, DENND4A, DENND4B, DENND5A, DENND5B, DENND6A, DENND6B, DENR, DEPDC1, DEPDC1B, DEPDC4, DEPDC5, DEPDC7, DEPP1, DEPTOR,
DERA, DERL1, DERL2, DERL3, DES, DESI1, DESI2, DET1, DEUP1, DEXI, DFFA, DFFB, DGAT1, DGAT2, DGAT2L6, DGCR2, DGCR6, DGCR6L, DGCR8, DGKA, DGKD, DGKE, DGKG, DGKH, DGKI,
DGKQ, DGKZ, DGLUCY, DGUOK, DHCR24, DHCR7, DHDDS, DHDH, DHFR, DHFR2, DHODH, DHPS, DHRS1, DHRS11, DHRS12, DHRS13, DHRS2, DHRS3, DHRS4, DHRS4-AS1, DHRS4L1, DHRS4L2, DHRS7, DHRS7B, DHRSX,
DHTKD1, DHX15, DHX16, DHX29, DHX30, DHX32, DHX33, DHX34, DHX35, DHX36, DHX37, DHX38, DHX40, DHX57, DHX58, DHX8, DHX9, DIABLO, DIAPH1, DIAPH2, DIAPH3, DICER1, DICER1-AS1, DIDO1, DIMT1,
DIO1, DIO3, DIP2A, DIP2B, DIP2C, DIPK1A, DIPK2A, DIRAS2, DIRC3, DIS3, DIS3L, DIS3L2, DISC1, DISP1, DISP2, DISP3, DIXDC1, DKC1, DKFZP434A062, DKFZP434J0226, DKK1, DKK2, DKK3, DKKL1, DLAT,
DLD, DLEC1, DLEU1, DLEU2, DLEU7, DLG1, DLG2, DLG3, DLG4, DLG5, DLGAP1, DLGAP3, DLGAP5, DLK1, DLK2, DLL1, DLL3, DLL4, DLST, DLX1, DLX2, DLX3, DLX4, DLX5, DLX6,
DMAC2, DMAC2L, DMAP1, DMC1, DMGDH, DMPK, DMRT2, DMRT3, DMRTA1, DMRTA2, DMTF1, DMTN, DMWD, DMXL1, DMXL2, DNA2, DNAAF1, DNAAF11, DNAAF19, DNAAF2, DNAAF3, DNAAF4, DNAAF4-CCPG1, DNAAF5, DNAAF6,
DNAAF8, DNAAF9, DNAH1, DNAH10, DNAH11, DNAH12, DNAH14, DNAH17, DNAH3, DNAH6, DNAH7, DNAH9, DNAI1, DNAI7, DNAJA1, DNAJA2, DNAJA3, DNAJA4, DNAJB1, DNAJB11, DNAJB12, DNAJB13, DNAJB14, DNAJB2, DNAJB3P,
DNAJB4, DNAJB5, DNAJB6, DNAJB9, DNAJC1, DNAJC10, DNAJC11, DNAJC12, DNAJC13, DNAJC14, DNAJC15, DNAJC16, DNAJC17, DNAJC18, DNAJC19, DNAJC2, DNAJC21, DNAJC22, DNAJC24, DNAJC25, DNAJC25-GNG10, DNAJC27, DNAJC27-AS1, DNAJC28, DNAJC3,
DNAJC30, DNAJC4, DNAJC5, DNAJC5B, DNAJC6, DNAJC7, DNAJC8, DNAJC9, DNAJC9-AS1, DNAL1, DNAL4, DNALI1, DNASE1, DNASE1L1, DNASE1L2, DNASE1L3, DNASE2, DND1, DNER, DNHD1, DNLZ, DNM1, DNM1L, DNM2, DNM3,
DNMBP, DNMT1, DNMT3A, DNMT3B, DNMT3L, DNPEP, DNPH1, DNTTIP1, DNTTIP2, DOC2B, DOC2GP, DOCK1, DOCK10, DOCK11, DOCK2, DOCK4, DOCK5, DOCK6, DOCK7, DOCK8, DOCK8-AS1, DOCK9, DOHH, DOK1, DOK2,
DOK3, DOK4, DOK5, DOK6, DOK7, DOLK, DOLPP1, DONSON, DOP1A, DORIP1, DOT1L, DPAGT1, DPCD, DPEP3, DPF1, DPF2, DPF3, DPH1, DPH2, DPH3, DPH5, DPH6, DPH7, DPM1, DPM2,
DPM3, DPP3, DPP4, DPP6, DPP7, DPP8, DPP9, DPPA4, DPY19L1, DPY19L2, DPY19L2P2, DPY19L2P3, DPY19L3, DPY19L4, DPY30, DPYD, DPYSL2, DPYSL3, DPYSL4, DPYSL5, DQX1, DR1, DRAM1, DRAM2, DRAP1,
DRAXIN, DRC1, DRC10, DRC12, DRC2, DRC3, DRC4, DRC7, DRC8, DRC9, DRD1, DRD2, DRD3, DRD4, DRG1, DRG2, DROSHA, DSC2, DSC3, DSCAML1, DSCC1, DSCR4, DSCR8, DSCR9, DSE,
DSEL, DSG2, DSN1, DSP, DSTN, DSTYK, DTD1, DTD2, DTL, DTNA, DTNB, DTNBP1, DTWD1, DTWD2, DTX1, DTX3, DTX3L, DTX4, DTYMK, DUOXA2, DUS1L, DUS2, DUS3L, DUS4L, DUSP1,
DUSP10, DUSP11, DUSP12, DUSP13B, DUSP14, DUSP15, DUSP16, DUSP18, DUSP19, DUSP2, DUSP22, DUSP23, DUSP26, DUSP28, DUSP3, DUSP4, DUSP5, DUSP6, DUSP7, DUSP8, DUSP9, DUT, DVL1, DVL2, DVL3,
DXO, DYDC1, DYDC2, DYM, DYNC1H1, DYNC1I1, DYNC1I2, DYNC1LI1, DYNC1LI2, DYNC2H1, DYNC2LI1, DYNLL1, DYNLL2, DYNLRB1, DYNLRB2, DYNLT1, DYNLT3, DYRK1A, DYRK1B, DYRK2, DYRK3, DYSF, DZANK1, DZIP1, DZIP1L,
DZIP3, E2F1, E2F2, E2F3, E2F4, E2F5, E2F6, E2F7, E2F8, E4F1, EAF1, EAF2, EAPP, EARS2, EBAG9, EBF1, EBF2, EBF4, EBI3, EBNA1BP2, EBP, EBPL, ECD, ECE1, ECE2,
ECEL1P2, ECH1, ECHDC1, ECHDC2, ECHDC3, ECI1, ECI2, ECM1, ECPAS, ECSIT, ECT2, ECT2L, EDA, EDA2R, EDAR, EDARADD, EDC3, EDC4, EDEM1, EDEM2, EDEM3, EDF1, EDIL3, EDN1, EDN2,
EDRF1, EEA1, EED, EEF1A1, EEF1A2, EEF1AKMT1, EEF1AKMT2, EEF1AKMT3, EEF1B2, EEF1D, EEF1DP3, EEF1E1, EEF1E1-BLOC1S5, EEF1G, EEF2, EEF2K, EEF2KMT, EEFSEC, EEIG1, EEIG2, EEPD1, EFCAB10, EFCAB11, EFCAB12, EFCAB13,
EFCAB14, EFCAB3, EFCAB6, EFCAB7, EFCC1, EFEMP1, EFEMP2, EFHC1, EFHC2, EFHD1, EFHD2, EFL1, EFNA1, EFNA3, EFNA4, EFNA5, EFNB1, EFNB2, EFNB3, EFR3A, EFR3B, EFS, EFTUD2, EGFEM1P, EGFL7,
EGFR, EGLN1, EGLN2, EGLN3, EGOT, EGR1, EGR2, EGR3, EGR4, EHBP1, EHBP1L1, EHD1, EHD2, EHD3, EHD4, EHHADH, EHMT1, EHMT2, EI24, EID1, EID2, EID2B, EID3, EIF1, EIF1AD,
EIF1AX, EIF1B, EIF2A, EIF2AK1, EIF2AK2, EIF2AK3, EIF2AK4, EIF2B1, EIF2B2, EIF2B3, EIF2B4, EIF2B5, EIF2D, EIF2S1, EIF2S2, EIF2S3, EIF3A, EIF3B, EIF3D, EIF3E, EIF3F, EIF3G, EIF3H, EIF3I, EIF3J,
EIF3K, EIF3L, EIF3M, EIF4A1, EIF4A2, EIF4A3, EIF4B, EIF4E, EIF4E1B, EIF4E2, EIF4EBP1, EIF4EBP2, EIF4EBP3, EIF4ENIF1, EIF4G1, EIF4G2, EIF4G3, EIF4H, EIF5, EIF5A, EIF5A2, EIF5B, EIF6, ELAC1, ELAC2,
ELANE, ELAPOR1, ELAPOR2, ELAVL1, ELAVL2, ELAVL3, ELAVL4, ELF1, ELF3, ELF4, ELF5, ELFN2, ELK1, ELK3, ELK4, ELL, ELL2, ELL3, ELMO1, ELMO2, ELMO3, ELMOD1, ELMOD2, ELMOD3, ELN,
ELOF1, ELOVL1, ELOVL2, ELOVL3, ELOVL4, ELOVL5, ELOVL6, ELOVL7, ELP1, ELP2, ELP3, ELP4, ELP5, ELP6, EMB, EMC1, EMC10, EMC2, EMC3, EMC4, EMC6, EMC7, EMC8, EMC9, EMD,
EME1, EME2, EMG1, EMID1, EMILIN1, EMILIN2, EML1, EML2, EML3, EML4, EML5, EML6, EMP1, EMP2, EMP3, EMSY, EMX1, EMX2, EN1, EN2, ENAH, ENC1, ENDOD1, ENDOG, ENDOV,
ENG, ENGASE, ENHO, ENKD1, ENKUR, ENO1, ENO1-AS1, ENO2, ENO3, ENO4, ENOPH1, ENOSF1, ENOX1, ENOX2, ENPP1, ENPP2, ENPP3, ENPP4, ENPP5, ENPP7, ENSA, ENTPD2, ENTPD3, ENTPD3-AS1, ENTPD4,
ENTPD5, ENTPD6, ENTPD7, ENTPD8, ENTREP1, ENTREP2, ENTREP3, ENY2, EOGT, EOLA1, EOLA2, EOMES, EP300, EP400, EP400P1, EPAS1, EPB41, EPB41L2, EPB41L4A, EPB41L4A-AS1, EPB41L4B, EPB41L5, EPB42, EPC1, EPC2,
EPCAM, EPCIP-AS1, EPDR1, EPG5, EPHA1, EPHA10, EPHA2, EPHA3, EPHA4, EPHA5, EPHA6, EPHA7, EPHB1, EPHB2, EPHB3, EPHB4, EPHB6, EPHX1, EPHX2, EPHX3, EPHX4, EPM2A, EPM2AIP1, EPN1, EPN2,
EPN3, EPO, EPOP, EPOR, EPPK1, EPRS1, EPS15, EPS15L1, EPS8, EPS8L1, EPS8L2, EPS8L3, EPSTI1, ERAL1, ERAP1, ERAP2, ERBB2, ERBB3, ERBB4, ERBIN, ERC1, ERC2, ERCC1, ERCC2, ERCC3,
ERCC4, ERCC5, ERCC6, ERCC6L, ERCC6L2, ERCC6L2-AS1, ERCC8, EREG, ERF, ERFE, ERG, ERG28, ERGIC1, ERGIC2, ERGIC3, ERH, ERI1, ERI2, ERI3, ERICH1, ERICH3, ERICH5, ERICH6, ERICH6B, ERLEC1,
ERLIN1, ERLIN2, ERMAP, ERMARD, ERMN, ERMP1, ERN1, ERO1A, ERO1B, ERP27, ERP29, ERP44, ERRFI1, ERV3-1, ERVK13-1, ERVMER34-1, ESAM, ESCO1, ESCO2, ESD, ESF1, ESM1, ESPL1, ESPN, ESPNL,
ESPNP, ESR1, ESR2, ESRP1, ESRP2, ESRRA, ESS2, ESX1, ESYT1, ESYT2, ESYT3, ETAA1, ETF1, ETFA, ETFB, ETFDH, ETFRF1, ETHE1, ETNK1, ETNK2, ETNPPL, ETS2, ETV1, ETV2, ETV3,
ETV4, ETV5, ETV6, EVA1A, EVA1B, EVA1C, EVC, EVC2, EVI2B, EVI5, EVI5L, EVL, EVPL, EVPLL, EWSAT1, EWSR1, EXD1, EXD2, EXD3, EXO1, EXO5, EXOC1, EXOC2, EXOC3, EXOC3-AS1,
EXOC3L1, EXOC3L4, EXOC4, EXOC5, EXOC6B, EXOC7, EXOC8, EXOG, EXOSC1, EXOSC10, EXOSC2, EXOSC3, EXOSC4, EXOSC5, EXOSC6, EXOSC7, EXOSC8, EXOSC9, EXPH5, EXT1, EXT2, EXTL1, EXTL2, EXTL3, EYA1,
EYA3, EYA4, EZH1, EZH2, EZR, F10, F11R, F2, F2R, F2RL1, F2RL3, F3, F5, F7, FA2H, FAAH, FAAH2, FAAP100, FAAP20, FAAP24, FABP1, FABP2, FABP3, FABP5, FABP5P3,
FABP6, FADD, FADS1, FADS2, FADS3, FADS6, FAF1, FAF2, FAH, FAHD1, FAHD2A, FAHD2B, FAIM, FAM110A, FAM110B, FAM110C, FAM111A, FAM111B, FAM114A1, FAM114A2, FAM117A, FAM117B, FAM120A, FAM120A2P, FAM120AOS,
FAM120B, FAM120C, FAM124A, FAM124B, FAM131A, FAM131C, FAM133A, FAM133B, FAM135A, FAM13B, FAM13C, FAM149B1, FAM151A, FAM151B, FAM156A, FAM161A, FAM161B, FAM162A, FAM162B, FAM167A, FAM167B, FAM168A, FAM168B, FAM169A, FAM170B,
FAM171A2, FAM171B, FAM174A, FAM174B, FAM174C, FAM177A1, FAM181B, FAM184A, FAM184B, FAM185A, FAM186A, FAM193A, FAM193B, FAM194C, FAM199X, FAM201A, FAM204A, FAM20A, FAM20B, FAM20C, FAM216A, FAM217B, FAM218A, FAM219A, FAM219B,
FAM220A, FAM221A, FAM221B, FAM222A, FAM222B, FAM227B, FAM228B, FAM229B, FAM234A, FAM234B, FAM241A, FAM241B, FAM24A, FAM24B, FAM24B-CUZD1, FAM32A, FAM3A, FAM3B, FAM3C, FAM43A, FAM43B, FAM47E, FAM47E-STBD1, FAM50A, FAM50B,
FAM53A, FAM53B, FAM53C, FAM76A, FAM76B, FAM78A, FAM78B, FAM81A, FAM86C1P, FAM86C2P, FAM86DP, FAM86EP, FAM86FP, FAM86HP, FAM89A, FAM89B, FAM8A1, FAM91A1, FAM9A, FAM9B, FAN1, FANCA, FANCB, FANCC, FANCD2,
FANCE, FANCF, FANCG, FANCI, FANCL, FANCM, FANK1, FAR1, FARP1, FARP2, FARS2, FARSA, FARSB, FAS, FAS-AS1, FASN, FASTK, FASTKD1, FASTKD2, FASTKD3, FASTKD5, FAT1, FAT2, FAT4, FAU,
FAXC, FAXDC2, FBF1, FBH1, FBL, FBLIM1, FBLN1, FBLN2, FBLN5, FBLN7, FBN1, FBN2, FBN3, FBP2, FBXL12, FBXL13, FBXL14, FBXL15, FBXL16, FBXL17, FBXL18, FBXL19, FBXL19-AS1, FBXL2, FBXL20,
FBXL21P, FBXL3, FBXL4, FBXL5, FBXL6, FBXL8, FBXL9P, FBXO10, FBXO11, FBXO15, FBXO16, FBXO17, FBXO2, FBXO21, FBXO22, FBXO24, FBXO25, FBXO27, FBXO28, FBXO3, FBXO30, FBXO31, FBXO32, FBXO33, FBXO34,
FBXO36, FBXO38, FBXO39, FBXO4, FBXO40, FBXO41, FBXO42, FBXO43, FBXO44, FBXO45, FBXO46, FBXO47, FBXO48, FBXO5, FBXO6, FBXO7, FBXO8, FBXO9, FBXW11, FBXW2, FBXW4, FBXW4P1, FBXW5, FBXW7, FBXW8,
FBXW9, FCER2, FCF1, FCGR2A, FCGRT, FCHO1, FCHO2, FCHSD1, FCHSD2, FCMR, FCRL1, FCRL4, FCRLA, FCRLB, FCSK, FDFT1, FDPS, FDX1, FDX2, FDXACB1, FDXR, FECH, FEM1A, FEM1B, FEM1C,
FEN1, FER, FERMT1, FERMT2, FERMT3, FERRY3, FES, FEV, FEZ1, FEZ2, FEZF1, FEZF2, FFAR1, FGD1, FGD2, FGD3, FGD4, FGD6, FGF1, FGF10, FGF11, FGF12, FGF14, FGF14-IT1, FGF18,
FGF19, FGF2, FGF20, FGF21, FGF22, FGF23, FGF5, FGF8, FGF9, FGFBP2, FGFBP3, FGFR1, FGFR1OP2, FGFR2, FGFR3, FGFR4, FGFRL1, FGG, FGGY, FGL1, FGL2, FGR, FH, FHAD1, FHIP1A,
FHIP1B, FHIP2A, FHIP2B, FHIT, FHL3, FHOD1, FHOD3, FIBCD1, FIBP, FICD, FIG4, FIGLA, FIGN, FIGNL1, FIMP1, FIP1L1, FIRRM, FIS1, FITM2, FIZ1, FJX1, FKBP10, FKBP11, FKBP14, FKBP15,
FKBP1A, FKBP1A-SDCBP2, FKBP1B, FKBP2, FKBP3, FKBP4, FKBP5, FKBP7, FKBP8, FKBP9, FKBPL, FKRP, FKTN, FLACC1, FLAD1, FLCN, FLI1, FLII, FLJ13224, FLJ16779, FLJ21408, FLJ22184, FLJ25758, FLJ30679, FLJ33534,
FLJ36000, FLJ36777, FLJ37035, FLJ37201, FLJ40194, FLJ42351, FLJ44511, FLJ45079, FLNA, FLNB, FLNC, FLOT1, FLOT2, FLRT2, FLRT3, FLT1, FLT3, FLT3LG, FLVCR1, FLVCR1-DT, FLVCR2, FLYWCH1, FLYWCH2, FMC1, FMN1,
FMN2, FMNL1, FMNL2, FMNL3, FMO4, FMO5, FMR1, FMR1NB, FN1, FN3K, FN3KRP, FNBP1, FNBP1L, FNBP4, FNDC1, FNDC11, FNDC3A, FNDC3B, FNDC4, FNDC7, FNDC8, FNIP1, FNIP2, FNTA, FNTB,
FOCAD, FOLR1, FOS, FOSB, FOSL1, FOSL2, FOXA1, FOXA2, FOXA3, FOXB1, FOXC1, FOXC2, FOXD1, FOXD2, FOXD3, FOXE1, FOXF1, FOXF2, FOXG1, FOXH1, FOXI1, FOXI2, FOXJ1, FOXJ2, FOXJ3,
FOXK1, FOXK2, FOXL1, FOXL2, FOXL2NB, FOXM1, FOXN1, FOXN2, FOXN3, FOXN4, FOXO1, FOXO3, FOXO4, FOXP1, FOXP2, FOXP4, FOXQ1, FOXRED1, FOXRED2, FOXS1, FPGS, FPGT, FPGT-TNNI3K, FPR3, FRA10AC1,
FRAS1, FRAT1, FRAT2, FREM1, FREM2, FREM3, FREY1, FRG1, FRG1BP, FRK, FRMD3, FRMD5, FRMD6, FRMD6-AS1, FRMD8, FRRS1L, FRS2, FRS3, FRY, FRYL, FRZB, FSAF1, FSBP, FSCN1, FSCN2,
FSD1L, FSIP1, FSIP2, FST, FSTL1, FSTL3, FSTL4, FSTL5, FTCD, FTCDNL1, FTH1, FTL, FTLP10, FTO, FTSJ1, FTSJ3, FTX, FUBP1, FUBP3, FUCA1, FUCA2, FUNDC1, FUNDC2, FURIN, FUS,
FUT1, FUT4, FUT7, FUT8, FUT9, FUZ, FXN, FXR1, FXR2, FXYD2, FXYD3, FXYD5, FXYD6, FXYD6-FXYD2, FXYD7, FYB2, FYCO1, FYN, FYTTD1, FZD1, FZD10, FZD2, FZD3, FZD4, FZD5,
FZD6, FZD7, FZD8, FZD9, FZR1, G0S2, G2E3, G3BP1, G3BP2, G6PC1, G6PC3, G6PD, GAA, GAB1, GAB2, GAB3, GABARAP, GABARAPL1, GABARAPL2, GABBR1, GABBR2, GABPA, GABPB1, GABPB1-IT1, GABPB2,
GABRA2, GABRA3, GABRA5, GABRB1, GABRB2, GABRB3, GABRE, GABRG2, GABRG3, GABRQ, GAD1, GAD2, GADD45A, GADD45B, GADD45G, GADD45GIP1, GAK, GAL, GAL3ST2, GAL3ST4, GALC, GALE, GALK1, GALK2, GALM,
GALNS, GALNT1, GALNT10, GALNT11, GALNT12, GALNT13, GALNT14, GALNT16, GALNT18, GALNT2, GALNT3, GALNT4, GALNT5, GALNT6, GALNT7, GALNT8, GALNT9, GALNTL6, GALR2, GALR3, GALT, GAMT, GAN, GANAB, GANC,
GAP43, GAPDH, GAPT, GAPVD1, GAR1, GAREM1, GAREM2, GARIN2, GARIN4, GARIN5A, GARRE1, GARS1, GART, GAS1, GAS2, GAS2L1, GAS2L3, GAS5, GAS6, GASK1A, GATA1, GATA2, GATA3, GATA4, GATA6,
GATAD1, GATAD2A, GATAD2B, GATB, GATC, GATD1, GATD3, GATM, GBA1, GBA1LP, GBA2, GBE1, GBF1, GBGT1, GBP2, GBP6, GBP7, GBX2, GCA, GCAT, GCC1, GCC2, GCDH, GCFC2, GCH1,
GCHFR, GCK, GCKR, GCLC, GCLM, GCM2, GCN1, GCNA, GCNT1, GCNT2, GCNT3, GCOM1, GCSAM, GCSH, GDA, GDAP1, GDAP1L1, GDAP2, GDE1, GDF1, GDF10, GDF11, GDF15, GDF2, GDF3,
GDF7, GDF9, GDI1, GDI2, GDNF, GDPD1, GDPD2, GDPD3, GDPD5, GDPGP1, GEM, GEMIN2, GEMIN4, GEMIN5, GEMIN6, GEMIN7, GEMIN8, GEMIN8P4, GEN1, GET3, GET4, GFER, GFI1, GFI1B, GFM1,
GFM2, GFOD1, GFOD2, GFPT1, GFPT2, GFRA2, GGA1, GGA2, GGA3, GGACT, GGCT, GGCX, GGH, GGN, GGNBP1, GGNBP2, GGPS1, GGT1, GGT6, GGT7, GGTA1P, GH1, GH2, GHDC, GHITM,
GHR, GHRL, GHRLOS, GHSR, GID4, GID8, GIGYF2, GIMAP1, GIMAP2, GIMAP4, GIMAP5, GIMAP6, GIMAP7, GIMAP8, GIN1, GINM1, GINS1, GINS2, GINS3, GINS4, GIPC1, GIPC2, GIPC3, GIPR, GIT1,
GIT2, GJA1, GJA3, GJB2, GJB3, GJB5, GJB7, GJC1, GJC2, GJC3, GJD2, GJD3, GK, GK5, GKAP1, GKN2, GLA, GLB1, GLB1L, GLB1L2, GLB1L3, GLCCI1, GLCE, GLDC, GLE1,
GLG1, GLI1, GLI3, GLI4, GLIPR1, GLIPR1L1, GLIPR1L2, GLIPR2, GLIS2, GLIS3, GLMN, GLMP, GLO1, GLOD4, GLRA1, GLRA3, GLRB, GLRX, GLRX2, GLRX3, GLRX5, GLS, GLS2, GLT1D1, GLT8D1,
GLTP, GLTPD2, GLUD1, GLUD2, GLUL, GLYATL1, GLYCTK, GLYR1, GM2A, GMCL1, GMDS, GMEB1, GMEB2, GMFB, GMFG, GMIP, GMNC, GMNN, GMPPA, GMPPB, GMPR, GMPR2, GMPS, GNA11, GNA12,
GNA13, GNA14, GNA15, GNAI1, GNAI2, GNAI3, GNAL, GNAO1-AS1, GNAQ, GNAS-AS1, GNAT1, GNAZ, GNB1, GNB1L, GNB2, GNB4, GNG10, GNG11, GNG12, GNG13, GNG2, GNG3, GNG4, GNG5, GNG7,
GNG8, GNGT2, GNL1, GNL2, GNL3, GNL3L, GNMT, GNPAT, GNPDA1, GNPDA2, GNPNAT1, GNPTAB, GNPTG, GNRHR2, GNS, GOLGA1, GOLGA2, GOLGA3, GOLGA4, GOLGA5, GOLGA7, GOLGA7B, GOLGA8A, GOLGA8B, GOLGB1,
GOLIM4, GOLM1, GOLM2, GOLPH3, GOLPH3L, GOLT1A, GOLT1B, GON4L, GON7, GOPC, GORAB, GORASP1, GORASP2, GOSR1, GOSR2, GOT1, GOT1L1, GOT2, GP1BB, GP6, GPA33, GPAA1, GPALPP1, GPAM, GPANK1,
GPAT3, GPAT4, GPATCH1, GPATCH11, GPATCH2, GPATCH2L, GPATCH3, GPATCH4, GPATCH8, GPBP1, GPBP1L1, GPC1, GPC2, GPC3, GPC4, GPC5, GPC6, GPCPD1, GPD1, GPD1L, GPD2, GPER1, GPHA2, GPHN, GPHRA,
GPHRB, GPI, GPKOW, GPM6A, GPM6B, GPN1, GPN2, GPN3, GPNMB, GPR107, GPR108, GPR132, GPR135, GPR137, GPR137B, GPR137C, GPR139, GPR142, GPR143, GPR146, GPR148, GPR15, GPR150, GPR153, GPR155,
GPR157, GPR158, GPR15LG, GPR160, GPR161, GPR162, GPR171, GPR173, GPR176, GPR18, GPR180, GPR183, GPR19, GPR20, GPR21, GPR26, GPR3, GPR31, GPR33, GPR35, GPR37, GPR37L1, GPR39, GPR4, GPR50,
GPR55, GPR6, GPR62, GPR63, GPR65, GPR68, GPR75, GPR75-ASB3, GPR78, GPR85, GPR88, GPRASP1, GPRASP2, GPRASP3, GPRC5A, GPRC5B, GPRC5C, GPRIN1, GPRIN2, GPRIN3, GPS1, GPS2, GPSM1, GPSM2, GPSM3,
GPT, GPT2, GPX1, GPX2, GPX3, GPX4, GPX7, GPX8, GRAMD1A, GRAMD1B, GRAMD1C, GRAMD2A, GRAMD2B, GRAMD4, GRB10, GRB14, GRB2, GRB7, GREB1, GREB1L, GREM1, GRHL1, GRHL2, GRHL3, GRHPR,
GRIA1, GRIA2, GRID1, GRID2, GRIK4, GRIK5, GRIN1, GRIN2A, GRIN2B, GRIN2C, GRIN2D, GRIN3A, GRIN3B, GRINA, GRIPAP1, GRK2, GRK3, GRK4, GRK5, GRK6, GRM1, GRM2, GRM3, GRM4, GRM6,
GRM8, GRN, GRPEL1, GRPEL2, GRSF1, GRTP1, GRWD1, GSAP, GSC, GSC2, GSDMD, GSDME, GSE1, GSK3A, GSK3B, GSN, GSPT1, GSPT2, GSR, GSS, GSTA4, GSTCD, GSTK1, GSTM1, GSTM2,
GSTM3, GSTM4, GSTO1, GSTO2, GSTP1, GSTT1, GSTT2, GSTZ1, GSX1, GSX2, GTF2A1, GTF2A2, GTF2B, GTF2E1, GTF2E2, GTF2F1, GTF2F2, GTF2H1, GTF2H2, GTF2H2C, GTF2H2C_2, GTF2H3, GTF2H4, GTF2H5, GTF2I,
GTF2IRD1, GTF2IRD2, GTF2IRD2B, GTF3A, GTF3C1, GTF3C2, GTF3C3, GTF3C4, GTF3C5, GTF3C6, GTPBP1, GTPBP10, GTPBP2, GTPBP3, GTPBP4, GTPBP6, GTPBP8, GTSE1, GTSE1-DT, GTSF1, GTSF1L, GUCA1B, GUCA2A, GUCD1, GUCY1A1,
GUCY1A2, GUCY1B1, GUCY2C, GUCY2EP, GUF1, GUK1, GULP1, GUSB, GUSBP1, GUSBP11, GUSBP2, GUSBP4, GUSBP5, GXYLT1, GXYLT2, GYG1, GYPA, GYPC, GYS1, GZF1, GZMA, GZMM, H1-0, H1-1, H1-10,
H1-10-AS1, H1-2, H1-3, H1-4, H1-5, H1-7, H1-8, H1-9P, H19, H2AC1, H2AC11, H2AC12, H2AC13, H2AC14, H2AC15, H2AC16, H2AC17, H2AC18, H2AC19, H2AC20, H2AC21, H2AC25, H2AC4, H2AC6, H2AC7,
H2AC8, H2AJ, H2AX, H2AZ1, H2AZ2, H2BC1, H2BC10, H2BC11, H2BC12, H2BC13, H2BC14, H2BC15, H2BC17, H2BC18, H2BC20P, H2BC21, H2BC26, H2BC3, H2BC4, H2BC5, H2BC6, H2BC7, H2BC8, H2BC9, H2BP2,
H3-3A, H3-3B, H3C1, H3C10, H3C11, H3C12, H3C13, H3C2, H3C3, H3C4, H3C6, H3C7, H3C8, H3P6, H4C1, H4C11, H4C12, H4C13, H4C14, H4C16, H4C2, H4C3, H4C4, H4C5, H4C6,
H4C8, H4C9, H6PD, HAAO, HABP4, HACD1, HACD2, HACD3, HACD4, HACE1, HACL1, HACL2, HADH, HADHA, HADHB, HAGH, HAGHL, HAL, HAMP, HAND1, HAND2, HAND2-AS1, HAP1, HAPLN1, HAPLN3,
HAPSTR1, HAR1A, HAR1B, HARBI1, HARS1, HARS2, HAS2, HAS2-AS1, HAS3, HASPIN, HAT1, HAUS1, HAUS2, HAUS3, HAUS4, HAUS5, HAUS6, HAUS7, HAUS8, HAVCR1, HAVCR2, HAX1, HBA1, HBBP1, HBEGF,
HBM, HBP1, HBQ1, HBS1L, HCCAT5, HCCS, HCFC1, HCFC1R1, HCFC2, HCG11, HCG18, HCG25, HCK, HCLS1, HCN1, HCN2, HCN3, HCN4, HCRT, HCRTR1, HCST, HDAC1, HDAC10, HDAC11, HDAC2,
HDAC3, HDAC4, HDAC5, HDAC6, HDAC7, HDAC8, HDAC9, HDC, HDDC2, HDDC3, HDGF, HDGFL2, HDGFL3, HDHD2, HDHD3, HDHD5, HDHD5-AS1, HDIP1, HDLBP, HEATR1, HEATR3, HEATR5A, HEATR5B, HEATR6, HEBP1,
HEBP2, HECA, HECTD1, HECTD2, HECTD3, HECTD4, HECW1, HECW2, HEG1, HELB, HELLS, HELQ, HELT, HELZ, HELZ2, HEMGN, HEMK1, HEMK2, HENMT1, HEPH, HEPN1, HERC1, HERC2, HERC2P2, HERC3,
HERC4, HERC5, HERC6, HERPUD1, HERPUD2, HES1, HES2, HES3, HES4, HES5, HES6, HES7, HESX1, HEXA, HEXA-AS1, HEXB, HEXD, HEXIM1, HEXIM2, HEY1, HEY2, HEYL, HFE, HFM1, HGD,
HGFAC, HGH1, HGS, HGSNAT, HHAT, HHATL, HHEX, HHIP, HHIPL2, HIBADH, HIBCH, HIC1, HIC2, HID1, HIF1A, HIF1AN, HIF3A, HIGD1A, HIGD1B, HIGD2A, HIGD2B, HIKESHI, HILPDA, HINFP, HINT1,
HINT2, HINT3, HIP1, HIP1R, HIPK1, HIPK2, HIPK3, HIPK4, HIRA, HIRIP3, HIVEP1, HIVEP2, HIVEP3, HJURP, HJV, HK2, HK3, HLA-A, HLA-DMA, HLA-DMB, HLA-DOA, HLA-DOB, HLA-DPB2, HLA-DQA1, HLA-DQB1,
HLA-DRA, HLA-DRB5, HLA-E, HLA-G, HLA-H, HLA-L, HLCS, HLF, HLTF, HLX, HM13, HMBOX1, HMBS, HMCES, HMCN1, HMG20A, HMG20B, HMGA1, HMGA2, HMGB1, HMGB2, HMGB3, HMGCL, HMGCLL1, HMGCR

Link: http://www.ncbi.nlm.nih.gov/gene/1106
